Factor: ces-1 (C2H2-type domain-containing protein) (part 2 of 2)
Species: Caenorhabditis elegans
Database: GTRD 18.06
Method: at least one ChIP-seq meta-cluster of the factor in the promoter, -1000 to +100 bp from the transcription start site

Bound genes, continued:
hot-1 hot-4 hpo-29 hpo-35 hrpa-1 hrpf-2 hrpk-1 hrpu-1 hrpu-2 hsp-1 hsp-110 hsp-3 hsp-6 hsp-60 hsp-90 hsr-9 hst-2 hst-3.2 hst-6 htz-1 hum-5 hut-1 hxk-2 icd-1 icd-2
icmt-1 ida-1 idhg-1 ifet-1 iff-2 ify-1 iglr-1 ile-2 ilkp-1 imb-1 imb-2 imb-3 immt-1 imp-2 impt-1 ins-39 intk-1 ints-1 ints-2 ints-4 ints-9 inx-1 inx-19 ipgm-1 ipla-2
ipla-6 ipp-5 ippk-1 ire-1 isy-1 ivns-1 JC8.17 jmjd-1.2 jnk-1 jph-1 jtr-1 K01A2.10 K01A6.11 K01F9.2 K01F9.7 K01G5.10 K02A4.4 K02A4.9 K02A4.t1 K02A6.3 K02B2.37 K02F2.5 K02F3.2 K02H8.4 K03H1.19
K04B12.2 K04B12.8 K04C1.2 K04D7.13 K04D7.17 K04D7.8 K04F10.2 K04F10.3 K04G7.1 K04G7.13 K05C4.2 K05C4.7 K05F1.6 K06A4.13 K06A4.2 K06A4.t1 K06C4.18 K06C4.22 K06H7.2 K06H7.7 K07A1.20 K07B1.7 K07C10.2 K07C10.3 K07C5.11
K07C5.2 K07E8.13 K07E8.7 K07H8.14 K08A8.4 K08B12.10 K08B12.6 K08B12.7 K08B5.2 K08D10.13 K08F11.7 K08F8.14 K08F9.4 K09A11.t1 K09E9.10 K09E9.8 K09G1.1 K10B3.5 K10C3.10 K10C3.9 K10D2.5 K11D2.4 K11D5.2 K11D9.7 K11G9.10
K11H12.12 K11H12.13 K11H12.8 K11H3.11 K11H3.9 K11H3.t2 K12H4.5 K12H6.6 kars-1 kat-1 kbp-3 kbp-4 kcc-2 kcnl-2 kdin-1 kel-1 kel-3 kin-1 kin-14 kin-29 kin-4 klc-1 klc-2 kle-2 klp-11
klp-15 klp-16 klp-18 klp-19 klp-20 klp-7 knl-2 knl-3 krr-1 lad-2 larp-1 lbp-4 ldh-1 lec-1 lec-3 lelo-3 lem-2 lem-4 let-268 let-607 let-70 let-858 lev-8 lev-9 lex-1
lfi-1 lgc-31 lgc-51 lgc-52 lge-1 lgg-3 lhgd-1 lias-1 lid-1 lig-4 lin-10 lin-13 lin-17 lin-18 lin-23 lin-24 lin-25 lin-35 lin-36 lin-38 lin-40 lin-46 lin-5 lin-53 lin-54
lin-59 lin-66 lin-7 linc-11 linc-118 linc-126 linc-128 linc-139 linc-149 linc-153 linc-16 linc-25 linc-27 linc-35 linc-44 linc-58 linc-60 linc-7 linc-73 linc-78 linc-8 linc-81 linc-91 lir-3 lit-1
LLC1.120 lmd-3 lmp-1 lnp-1 lpd-2 lpd-5 lpd-6 lrk-1 lron-11 lron-13 lron-3 lron-5 lrpr-1 lsm-1 lsm-4 lsm-7 lst-4 lst-5 lst-6 lsy-13 luc-7L3 M01E10.5 M01F1.4 M01F1.9 M01G4.7
M01G5.1 M02B7.2 M02D8.3 M02F4.t1 M02F4.t2 M03C11.1 M03C11.10 M03C11.3 M03F4.10 M03F8.6 M03F8.9 M04F3.4 M05B5.8 M106.6 M117.11 M117.12 M176.13 M195.5 M28.13 M57.1 M57.3 M60.6 M7.15 M7.8 M79.11
M79.14 M79.6 M79.7 mab-20 madd-3 madf-10 madf-11 maea-1 mafr-1 mag-1 mak-2 malt-1 mans-2 mans-3 marb-1 marc-6 mars-1 mbf-1 mbk-1 mbk-2 mboa-5 mccc-1 mcd-1 mcm-10 mcm-5
mcp-1 mcrs-1 mctp-1 mdf-2 mdl-1 mdt-1.2 mdt-18 mdt-19 mdt-22 mdt-6 mdt-9 mec-12 mec-6 mec-9 mef-2 meic-1 mek-1 mel-26 mel-46 melo-1 mes-2 mes-6 met-1 metl-1 metl-17
metl-2 mett-10 mex-1 mfap-1 mfsd-13.1 mgrn-1 micu-1 micu-3 mif-3 mif-4 mig-10 mig-14 mig-17 mig-38 mig-5 mir-2218.1 mir-2218.2 mir-229 mir-241 mir-353 mir-354 mir-47 mir-4932 mir-4936 mir-52
mir-53 mir-54 mir-55 mir-5549 mir-5595 mir-56 mir-64 mir-65 mir-8209 misc-1 mix-1 miz-1 mlc-5 mlcd-1 mlk-1 mmab-1 mmcm-1 mnk-1 moag-4 mob-2 mob-3 mog-1 mog-3 mog-4 mog-5
mog-7 mogs-1 mom-1 mpdu-1 mppa-1 mpz-1 mrck-1 mrg-1 mrpl-1 mrpl-12 mrpl-15 mrpl-16 mrpl-17 mrpl-19 mrpl-20 mrpl-28 mrpl-34 mrpl-35 mrpl-37 mrpl-38 mrpl-40 mrpl-45 mrpl-47 mrpl-49 mrpl-55
mrpl-58 mrps-10 mrps-14 mrps-16 mrps-17 mrps-24 mrps-25 mrps-28 mrps-31 mrps-6 mrps-7 mrt-2 msp-76 msra-1 mtcu-2 mtg-1 mtm-3 mtm-5 mtm-6 mtm-9 mtx-1 mut-15 mut-7 mxl-2 myrf-1
nac-3 nap-1 nars-1 nas-10 nas-36 nasp-2 natb-1 natc-1 nbet-1 ncbp-1 ncs-2 ndab-1 ndc-80 ndk-1 ndrr-2 ndua-1 ndua-2 ndua-7 ndua-8 ndub-8 nduc-2 nduf-11 nduf-2.2 nduf-6 nduf-9
nduv-3 ndx-6 ned-8 nefr-1 nep-26 nfi-1 nfx-1 nfya-1 nfyc-1 ngat-1 nhl-2 nhr-190 nhr-207 nhr-228 nhr-255 nhr-48 nhr-49 nhr-58 nhr-59 nhr-87 nhx-5 nipi-3 nkb-3 nlg-1 nlp-4
nlp-49 nlp-76 nmad-1 nmat-2 nmt-1 nmtn-1 noca-2 nog-1 nol-10 nol-14 nol-53 nol-56 nol-58 nol-6 nola-3 nos-3 nosr-1 npp-12 npp-13 npp-16 npp-18 npp-19 npp-20 npp-24 npp-25
npp-3 npp-7 npp-8 npr-12 npr-13 npr-23 npr-4 npr-8 nprt-1 nra-2 nrd-1 nrde-2 nrde-4 nrx-1 nse-4 nsf-1 nspc-17 nssp-1 nssp-30 nssp-33 nssp-58 nssp-60 nssp-81 nssp-84 nstp-10
nsun-1 nsun-5 ntl-11 ntl-2.1 nuaf-7 nubp-1 nucb-1 nucl-1 nud-1 num-1 nuo-1 nuo-2 nuo-6 nurf-1 nxf-1 nxt-1 obr-3 oct-2 odr-2 ogt-1 oig-4 ooc-3 ostf-4 otub-2 pabp-2
pak-1 pak-2 pals-22 paqr-1 par-1 par-2 par-3 par-5 pas-2 pas-4 pash-1 pbo-1 pbrm-1 pbs-2 pbs-3 pbs-7 pcaf-1 pcca-1 pcmd-1 pcn-1 pct-1 pde-12 pde-2 pde-4 pde-6
pdhk-2 pdi-2 pdi-3 pdi-6 pdl-1 pdtf-1 peli-1 pen-2 penr-1 perm-3 pes-9 pfd-1 pfd-3 pfd-6 pfkb-1.2 pfs-2 pgal-1 pghm-1 phb-1 phb-2 phf-10 phf-14 phip-1 pifk-1A pig-1
piga-1 pigb-1 pigm-1 piit-1 piki-1 pinn-1 pir-1 pir-2 pisy-1 pkc-1 pkhm-2 pld-1 plp-1 plp-2 plpp-1.3 plrg-1 pmk-2 pmlr-1 pnn-1 pnpt-1 pola-1 pole-1 pole-4 polh-1 popl-1
ppcd-1 ppgn-1 pph-4.1 ppk-1 ppk-3 ppm-1.A ppm-1.G ppm-1.H ppm-2 pqbp-1.1 pqbp-1.2 pqn-20 pqn-27 pqn-41 pqn-51 pqn-59 pqn-70 pqn-80 pqn-87 praf-3 prcc-1 prel-1 prel-3 pri-1 pri-2
prmt-1 prom-1 prp-18 prp-19 prp-21 prp-40 prp-8 prx-19 psf-2 psme-4 ptl-1 ptp-2 puf-9 pxd-1 pxf-1 pycr-4 R01B10.2 R01B10.7 R01H5.2 R01H5.t1 R02D5.16 R02D5.17 R02D5.20 R02E12.10 R02F2.1
R03C1.5 R03E9.6 R03G5.6 R04A9.t1 R04B3.7 R04B3.t2 R04D3.t2 R04D3.t3 R04E5.8 R04F11.2 R04F11.25 R04F11.5 R05D7.2 R05D7.3 R05F9.14 R05F9.9 R05G6.10 R05G6.5 R05H5.3 R06C1.10 R06C1.4 R06C1.8 R06F6.12 R07A4.2 R07D5.4
R07D5.8 R07E4.3 R07E4.5 R07E4.7 R07E5.17 R07G3.11 R07G3.12 R07G3.13 R07G3.14 R08B4.10 R08D7.8 R09A8.7 R09A8.8 R09F10.13 R09F10.14 R09G11.3 R106.8 R107.5 R10D12.8 R10E11.10 R10E12.4 R10E4.11 R11.t1 R11.t2 R11.t3
R11B5.10 R11B5.2 R11B5.4 R11B5.9 R11G1.7 R11H6.2 R11H6.5 R12B2.11 R12B2.8 R12C12.13 R12C12.6 R12C12.8 R12E2.13 R12E2.17 R12E2.18 R12G8.1 R13A5.7 R13D11.4 R13G10.5 R144.16 R148.3 R153.3 R153.4 R153.9 R166.2
R173.7 R186.12 R186.3 R186.8 R31.6 R74.11 R90.6 R90.7 rab-1 rab-14 rab-18 rab-19 rab-3 rab-39 rab-5 rab-7 rabn-5 rack-1 rad-23 rae-1 ran-3 ran-4 ran-5 rbc-2 rbd-1
rbf-1 rbg-1 rbg-2 rbg-3 rbm-12 rbm-25 rbm-39 rbm-5 rbmx-2 rbpl-1 rbr-2 rbx-2 rcat-1 rcor-1 rcq-5 rde-10 rde-2 rde-3 rde-4 rde-8 reps-1 rer-1 ret-1 rfc-4 rfgp-2
rfl-1 rfp-1 rft-2 rga-4 rga-6 rga-8 rgef-1 rgr-1 rgs-5 rha-2 rheb-1 rhgf-3 ric-19 ric-3 ric-4 ric-7 rict-1 rig-1 rig-5 rike-1 ril-2 riok-1 rlbp-1 rme-4 rnf-1
rnp-2 rnp-6 rod-1 rom-4 romo-1 rpa-2 rpb-10 rpb-11 rpb-3 rpb-7 rpc-1 rpia-1 rpl-11.2 rpl-12 rpl-13 rpl-14 rpl-15 rpl-17 rpl-18 rpl-18A rpl-21 rpl-22 rpl-23 rpl-23A.2 rpl-24
rpl-26 rpl-27A rpl-28 rpl-29 rpl-3 rpl-31 rpl-32 rpl-34 rpl-35 rpl-35A rpl-36A rpl-37.1 rpl-37A rpl-38 rpl-39 rpl-4 rpl-41.2 rpl-42 rpl-5 rpl-7A rpl-8 rplp-0 rplp-2.1 rpn-11 rpn-12
rpn-3 rpn-5 rpn-7 rpn-8 rpn-9 rpoa-1 rpoa-2 rpr-1 rps-10 rps-12 rps-13 rps-15 rps-15A rps-17 rps-18 rps-19 rps-20 rps-21 rps-23 rps-24 rps-26 rps-27A rps-28 rps-3 rps-3A
rps-4 rps-5 rps-9 rpsa-1 rpt-1 rpt-2 rpt-3 rpt-4 rpt-6 rrf-3 rsa-1 rsa-2 rsf-1 rskn-1 rsl-24D1 rsp-1 rsp-2 rsp-3 rsp-6 rsp-7 rsp-8 rsr-1 rte-3 rtfo-1 rund-1
ruvb-2 sac-2 sacm-1L sahd-1 sams-3 sars-2 sas-4 sas-5 sas-6 sax-2 sax-7 sbt-1 scc-1 scc-2 scc-3 scl-23 sco-1 scpl-3 scpr-1 scyl-1 sdc-2 sdc-3 sde-2 sdhd-1 sdz-38
sec-15 sec-16A.2 sec-22 sec-24.1 sec-3 sec-5 sec-61.A sec-61.B sec-61.G sec-8 seip-1 sel-10 sel-12 sel-2 sep-1 ser-4 serp-1.1 set-16 set-21 set-26 set-3 set-4 set-6 sfrp-1 sft-1
sftb-2 sftb-6 sfxn-1.2 sgt-1 shc-1 shc-2 sike-1 simr-1 sin-3 sip-1 sir-2.1 ska-1 ska-3 skih-2 slc-17.2 slc-17.4 slc-25A26 slc-25A42 slc-30A9 slc-36.1 slc-36.4 slo-2 slrp-1 sls-2.1 sls-2.2
sls-2.4 sls-2.8 sluh-7 sly-1 smap-1 smc-4 smc-5 smg-1 smg-8 smgl-2 smn-1 smoc-1 smr-1 smrd-1 sms-2 smu-1 smu-2 smy-2 sna-3 snb-1 snf-1 snf-6 snfc-5 snpc-3.4 snpn-1
snr-1 snr-2 snr-4 snr-6 snr-7 snrp-3 snrp-40.1 snt-3 snt-4 snu-13 snu-66 snx-13 soc-2 sod-2 somi-1 sop-2 sorb-1 spas-1 spat-1 spat-2 spc-1 spcs-2 spds-1 spe-39 spe-48
spe-6 spg-7 spgt-1 spig-18 spin-4 spk-1 spn-4 spot-1 spp-13 spr-2 spr-4 spt-16 sqd-1 sqv-1 sqv-6 srab-24 sre-23 srh-16 srh-278 srh-89 sri-5 srlf-7 srp-7 srpa-68 srpa-72
srpr-2.2 srpr-3 srr-10 srsx-16 srz-42 ssb-1 ssu-2 ssup-72 sta-1 stau-1 stdh-1 stg-1 sti-1 stip-1 stl-1 stn-1 sto-4 str-12 strl-1 strm-1 suca-1 sucg-1 sucl-1 suco-1 suf-1
sulp-1 sulp-8 sumv-1 sup-1 sup-35 sup-36 supr-1 sut-2 sut-6 swp-1 swsn-1 swsn-3 swsn-6 swsn-9 syd-1 syd-2 syd-9 syf-1 syf-2 sym-4 syx-5 szy-20 T01A4.6 T01B7.5 T01D1.7
T01H3.7 T02C12.6 T02C12.8 T02E1.2 T02E1.8 T02E1.9 T02E9.12 T02E9.15 T02E9.19 T02E9.21 T02E9.26 T02E9.29 T02E9.5 T03A1.5 T03D3.5 T03F1.12 T03F7.14 T03F7.8 T04C10.7 T04C10.8 T04C12.18 T04C12.24 T04C9.1 T04C9.11 T04C9.12
T04C9.7 T04F3.9 T04F8.2 T05C7.3 T05C7.9 T05H10.1 T06A4.7 T06C12.16 T06D8.11 T06D8.17 T06D8.9 T06E8.4 T06F4.8 T06G6.13 T06G6.15 T07A9.12 T07A9.15 T07D3.12 T07E3.3 T07F12.2 T07H6.t2 T08B6.64 T08H4.6 T08H4.9 T09A5.18
T09B4.2 T09B4.5 T09E8.6 T10B11.6 T10B5.10 T10B5.13 T10B5.3 T10B5.4 T10D4.6 T10E9.2 T10E9.8 T11F1.10 T11F9.1 T11F9.13 T11F9.26 T11F9.30 T12D8.11 T12D8.12 T13C5.6 T14B4.17 T14B4.3 T14B4.8 T14E8.2 T14F9.13 T14F9.t1
T14G11.1 T16G1.18 T16G1.9 T18D3.12 T19B4.8 T19B4.9 T19C11.1 T19C3.11 T19C4.15 T19C4.18 T19C4.21 T19E7.25 T19E7.29 T19F4.5 T20B12.3 T20F10.2 T21B10.11 T21B10.9 T21B4.18 T21B4.19 T21B4.t1 T21B6.16 T21E3.2 T21H8.10 T21H8.9
T22C1.12 T22C8.10 T22E5.9 T22G5.3 T23B12.6 T23B5.3 T23E1.5 T23F11.10 T23F11.12 T23F2.4 T23F6.3 T23H2.3 T24B8.12 T24B8.22 T24B8.7 T24G10.2 T25C12.7 T26A5.10 T26A8.4 T26C11.4 T26C11.9 T26E3.4 T26G10.1 T26H10.5 T26H10.7
T27A1.1 T27A10.10 T27A3.12 T27A3.9 T27A8.8 T27F2.5 T27F2.6 T28B11.1 T28B11.14 T28B11.17 T28B11.18 T28B11.3 T28B4.14 T28B4.6 T28B4.t1 T28B8.1 T28D6.6 T28F4.1 taf-11.3 taf-12 taf-3 taf-4 taf-6.2 taf-8 tag-196
tag-266 tag-267 tag-273 tag-280 tag-281 tag-30 tag-340 tag-353 tag-65 tag-77 tap-1 tasp-1 tba-1 tba-2 tbb-2 tbc-1 tbc-14 tbc-18 tbc-3 tbc-6 tbc-8 tcab-1 tdp-1 teg-1 teg-4
tent-5 tex-2 tftc-1 tgs-1 thoc-7 thum-1 tiar-2 tif-1A tim-1 timm-23 tin-9.1 tin-9.2 tlf-1 tlk-1 tmc-1 tmed-1 tmed-10 tmed-13 tmed-3 tmem-107 tmem-184 toc-1 toe-1 tofu-5 tomm-20
top-2 tos-1 tpan-1 trap-2 trap-3 tre-1 tres-1 tric-1B.2 trm-1 trm-2A trmt-10A trpp-10 trpp-4 trr-1 try-3 try-5 tsp-12 tsp-7 tsp-9 tspo-1 tsr-2 ttb-1 ttc-4 ttc-5 ttc-7
ttll-4 tub-2 tufm-1 twk-13 twk-2 twk-5 txbp-3 txdc-9 txt-19 tyra-2 uba-2 uba-5 ubc-20 ubc-25 ubc-3 ubc-6 ubc-7 ubc-9 ubl-5 ubql-1 ubr-4 ucr-1 uev-1 ufc-1 ufd-2
ufd-3 uggt-1 unc-1 unc-103 unc-104 unc-108 unc-11 unc-112 unc-115 unc-14 unc-16 unc-18 unc-24 unc-26 unc-31 unc-38 unc-40 unc-42 unc-45 unc-5 unc-50 unc-58 unc-59 unc-61 unc-69
unc-7 unc-73 unc-76 unc-80 unc-85 unc-94 uncp-18 upp-1 uri-1 urm-1 usp-39 usp-4 usp-48 utp-20 utx-1 vab-9 vars-1 VB0365.2 vbh-1 VC5.12 vdac-1 vem-1 VF15C11L.1 vha-12 vha-15
vha-8 vha-9 vhp-1 vig-1 vpr-1 vps-2 vps-24 vps-25 vps-32.1 vps-36 vps-37 vps-45 vps-50 vps-51 vps-60 vps-72 vtip-1 VW02B12L.2 VW02B12L.t1 W01D2.3 W01D2.7 W01D2.9 W01G7.4 W01H2.10 W01H2.11
W02B3.3 W02B3.8 W02C12.2 W02D9.2 W02H3.t1 W03B1.9 W03C9.5 W03C9.9 W03F11.4 W03F8.4 W03F9.2 W03G11.21 W03G11.7 W03G11.9 W03G11.t1 W03G9.11 W03H9.2 W04A8.6 W04B5.3 W04B5.5 W04C9.2 W04C9.4 W04C9.6 W04D2.4 W05B2.8
W05E10.12 W05E10.16 W05E10.5 W05E10.8 W05E10.9 W05H9.4 W06A7.12 W06A7.8 W06B11.6 W06B11.7 W06B11.9 W06H8.12 W06H8.14 W06H8.16 W06H8.17 W06H8.5 W06H8.6 W07A12.8 W07E6.5 W07G1.16 W08E12.7 W08E3.4 W09B6.4 W09C5.1 W09D12.5
W09G10.t2 W09G10.t3 W09G3.8 wac-1.1 wapl-1 WBGene00007663 WBGene00010429 WBGene00016041 WBGene00017915 WBGene00017953 WBGene00021803 wbp-11 wbp-4 wdfy-3 wdr-20 wdr-46 wdr-54 wee-1.3 wht-3 wip-1 wrb-1 wrt-5 wshc-2 wts-1 wve-1
wwp-1 xbp-1 xbx-6 xnd-1 xpo-2 xpo-3 xrep-4 Y104H12D.2 Y105C5A.1268 Y105C5A.1272 Y105C5B.19 Y105E8A.20 Y105E8B.14 Y105E8B.15 Y105E8B.7 Y106G6A.8 Y106G6D.5 Y106G6G.2 Y106G6H.16 Y106G6H.6 Y110A7A.23 Y110A7A.24 Y111B2A.31 Y116A8C.9 Y116F11A.8
Y116F11A.9 Y116F11A.t1 Y119C1B.10 Y119D3B.12 Y15E3A.13 Y15E3A.8 Y17D7C.3 Y17D7C.9 Y17G7B.12 Y17G7B.18 Y17G7B.22 Y17G7B.24 Y17G7B.25 Y17G9B.5 Y18D10A.3 Y18D10A.4 Y22D7AL.10 Y22D7AR.19 Y22D7AR.t1 Y22F5A.10 Y24D9A.10 Y24D9A.9 Y25C1A.8 Y32B12B.2 Y32F6B.5
Y32F6B.7 Y34B4A.15 Y34B4A.7 Y34D9A.8 Y37A1B.332 Y37A1B.333 Y37A1B.335 Y37A1B.336 Y37A1B.337 Y37B11A.3 Y37E11AL.3 Y37E11AM.2 Y37E11B.5 Y37E11B.6 Y37E3.20 Y37E3.21 Y37E3.22 Y37E3.27 Y37E3.29 Y37F4.11 Y37F4.6 Y37F4.7 Y37H2A.1 Y37H2A.17 Y38A10A.10
Y38A10A.8 Y38C1AA.1 Y38E10A.22 Y38E10A.24 Y38E10A.30 Y38E10A.33 Y38E10A.t1 Y38F2AR.14 Y38F2AR.16 Y38H6A.6 Y38H6A.7 Y38H6A.8 Y39A1A.21 Y39A1A.22 Y39A1A.28 Y39A1A.30 Y39B6A.13 Y39B6A.34 Y39B6A.37 Y39B6A.43 Y39B6A.74 Y39B6A.t1 Y39B6A.t2 Y39C12A.9 Y39E4B.6
Y39G10AR.11 Y39G8B.1 Y39G8B.12 Y39G8B.2 Y39G8C.5 Y41C4A.17 Y41C4A.24 Y41D4A.4 Y41D4A.6 Y41D4B.4 Y41E3.1 Y41E3.459 Y41E3.8 Y41G9A.13 Y42H9AR.1 Y43B11AR.7 Y43F4B.10 Y43F8B.2 Y43F8C.22 Y43F8C.7 Y44E3A.1 Y45F10D.7 Y45G12B.2 Y46E12BL.2 Y46E12BL.5
Y46E12BL.6 Y46G5A.18 Y46G5A.40 Y47D3A.1 Y47D3A.20 Y47D3A.33 Y47D3A.34 Y47G6A.14 Y47H9C.8 Y48A6B.3 Y48A6C.4 Y48C3A.20 Y48C3A.25 Y48C3A.5 Y48G1C.12 Y48G8AL.17 Y48G8AL.18 Y48G8AR.4 Y48G8AR.5 Y48G8AR.6 Y49E10.16 Y49E10.34 Y49F6B.2 Y49F6B.8 Y50D4A.1
Y50D4A.4 Y50D4A.5 Y50D4C.5 Y50D7A.8 Y51H7BR.9 Y51H7BR.t1 Y51H7C.3 Y52B11A.3 Y53C10A.6 Y53C12A.3 Y53C12B.1 Y53F4A.4 Y53F4B.11 Y53F4B.47 Y53F4B.54 Y53F4B.9 Y53G8AM.8 Y53G8AR.6 Y53G8AR.8 Y54E10A.10 Y54E10A.6 Y54E10BR.2 Y54E5A.5 Y54F10AL.1 Y54F10BM.9
Y54G11A.17 Y54G11A.2 Y54G2A.58 Y54G2A.66 Y54G9A.17 Y55B1AR.2 Y55D9A.2 Y55F3AM.13 Y55F3AM.9 Y55F3AR.2 Y55F3BR.15 Y55F3BR.19 Y56A3A.28 Y57A10A.29 Y57A10A.38 Y57E12AL.1 Y57E12AL.6 Y57G11A.225 Y57G11C.22 Y57G11C.3 Y57G11C.33 Y59A8B.37 Y59A8B.8 Y59C2A.3 Y59E1B.5
Y59E1B.t2 Y59E9AL.36 Y59H11AR.6 Y61A9LA.10 Y61A9LA.3 Y62E10A.13 Y62E10A.20 Y62F5A.12 Y65B4BR.10 Y66D12A.21 Y67D2.2 Y67H2A.2 Y69A2AR.18 Y69A2AR.39 Y69A2AR.41 Y71A12B.18 Y71F9AM.7 Y71F9AR.2 Y71F9B.6 Y71G12A.4 Y71G12B.10 Y71G12B.13 Y71G12B.18 Y71G12B.35 Y71H2AL.2
Y71H2AM.20 Y71H2AM.3 Y71H2AM.6 Y71H2B.8 Y71H9A.6 Y71H9A.7 Y71H9A.8 Y71H9A.9 Y73B6BL.276 Y73B6BL.281 Y73B6BL.286 Y73B6BL.29 Y73E7A.1 Y73E7A.5 Y73E7A.6 Y73F8A.5 Y75B12B.16 Y75B8A.18 Y75B8A.19 Y75B8A.23 Y75B8A.31 Y75B8A.48 Y75B8A.49 Y75B8A.50 Y75B8A.6
Y76A2B.9 Y76B12C.6 Y77E11A.7 Y7A5A.10 Y7A5A.19 Y81G3A.1 Y82E9BR.19 Y82E9BR.27 Y82E9BR.3 Y82E9BR.30 Y87G2A.1 Y87G2A.18 Y87G2A.25 Y92H12BM.1 Y94H6A.3 Y94H6A.5 Y97E10AL.4 Y97E10AR.1 Y97E10AR.3 Y97E10C.1 yif-1 yju-2 ZC123.t1 ZC21.10 ZC21.15
ZC317.8 ZC412.13 ZC412.15 ZC434.4 ZC443.2 ZC443.3 ZC443.8 ZC449.5 ZC449.9 ZC477.3 ZC506.1 ZC64.6 zfh-2 zfp-1 zfr-1 zig-1 zig-8 zip-1 zip-2 zip-4 zip-9 zipt-1 zipt-11 zipt-9 ZK1010.10
ZK1098.3 ZK1236.8 ZK1248.15 ZK1248.19 ZK1290.14 ZK1320.11 ZK265.10 ZK265.11 ZK287.1 ZK370.10 ZK377.14 ZK381.39 ZK381.43 ZK381.50 ZK381.53 ZK381.61 ZK39.12 ZK470.1 ZK470.2 ZK484.10 ZK484.9 ZK512.11 ZK512.2 ZK524.4 ZK563.8
ZK563.t1 ZK593.13 ZK593.14 ZK622.5 ZK622.7 ZK632.10 ZK632.11 ZK632.4 ZK637.14 ZK637.6 ZK643.2 ZK643.5 ZK643.9 ZK652.15 ZK678.11 ZK682.7 ZK686.2 ZK757.7 ZK792.10 ZK795.2 ZK795.3 ZK836.10 ZK836.5 ZK858.6 ZK867.11
ZK867.6 ZK867.9 ZK892.9 ZK899.10 ZK899.9 ZK899.t1 ZK970.10 ZK970.11 ZK970.t2 ZK973.1 ZK973.11 ZK994.7 ZK994.t2 znf-207 zoo-1 zwl-1 zyg-8
